Organism: Macaca mulatta
Source: Gene Ontology annotations
Aspect: biological process
Evidence codes: IBA biological aspect of ancestor; IEA electronic annotation

Genes annotated directly (2):
- PTK2B (protein tyrosine kinase 2 beta): involved in, IEA
- WDR1 (WD repeat domain 1): involved in, IEA

Genes annotated directly: involved in, IBA (8):
PPP2R3C, RHOBTB1, RAC2, RHOBTB2, A0A5F8A3D7, RAC3, RAC1, RHOG

Further genes annotated to more specific terms (35):
PPFIBP1, RACGAP1, DLG1, ROCK2, IQGAP1, EPB41, KIF21A, ARPC1A, EPB41L1, ACTR3B, LLGL2, EZR, ANLN, ACTR3, EPB41L3, ROCK1, LLGL1, NLGN1, PLEK, IQGAP2, NCKAP1L, VIL1, PPFIA1, TLN1, ARPC2,
ARF6, RTKN, KANK1, PLEC, PAFAH1B1, RHOQ, EPB41L2, MISP, IQGAP3, KCNC3

GO term: cortical cytoskeleton organization
A process that is carried out at the cellular level which results in the assembly, arrangement of constituent parts, or disassembly of cytoskeletal structures in the cell cortex, i.e. just beneath the plasma membrane.
Identifier: GO:0030865
Synonyms: cortical cytoskeleton organisation
Parent terms: is a cytoskeleton organization
Child terms with annotated genes: cortical actin cytoskeleton organization (27); cortical microtubule organization (8); cytoskeletal matrix organization at active zone (1)
